Organism: Homo sapiens
Source: Enrichr library PFOCR Pathways 2023
Set type: genes read from a pathway figure of a published paper
Resource: https://pfocr.wikipathways.org/

Genes (11):
- GHR (growth hormone receptor)
- EPOR (erythropoietin receptor)
- TRIB1 (tribbles pseudokinase 1)
- FRK (fyn related Src family tyrosine kinase)
- COP1 (COP1 E3 ubiquitin ligase)
- FAM20C (FAM20C golgi associated secretory pathway kinase)
- JAK2 (Janus kinase 2)
- TRIB2 (tribbles pseudokinase 2)
- BRAF (B-Raf proto-oncogene, serine/threonine kinase)
- FAM20A (FAM20A golgi associated secretory pathway pseudokinase)
- IK (IK cytokine)

Gene set: PMC7813639 F2
Study: PMC7813639
